Relations of Homo sapiens KREMEN2 in MSigDB transcription factor motif sets, through Pathway Commons

KREMEN2 has its expression controlled by EGR1; EGR2; EGR3; EGR4; HMX1; MAZ; SP1; TCF3; ZEB1.